Organism: Homo sapiens
Source: Probes & Drugs

Targets (18):
- ALDH1A1 (aldehyde dehydrogenase 1 family member A1): biochemical pActivity 5.25
- BLM (BLM RecQ like helicase): biochemical pActivity 4.45
- FBXO3 (F-box protein 3): biochemical pActivity 4.75
- FFP: biochemical pActivity 4.79
- FTL (ferritin light chain): biochemical pActivity 4.68
- GAA (alpha glucosidase): biochemical pActivity 4.55
- HPGD (15-hydroxyprostaglandin dehydrogenase): biochemical pActivity 4.85
- KDM4E (lysine demethylase 4E): biochemical pActivity 4.95
- KMT2A (lysine methyltransferase 2A): biochemical pActivity 4.43
- L3MBTL1 (L3MBTL histone methyl-lysine binding protein 1): biochemical pActivity 4.5
- LMNA (lamin A/C): biochemical pActivity 4.45
- MAPT (microtubule associated protein tau): biochemical pActivity 5.0
- MEN1 (menin 1): biochemical pActivity 4.43
- OPG116: biochemical pActivity 4.45
- RORC (RAR related orphan receptor C): biochemical pActivity 4.53
- TGR: biochemical pActivity 4.75
- THRB (thyroid hormone receptor beta): biochemical pActivity 4.45
- TP53 (tumor protein p53): biochemical pActivity 4.75

Compound: PD095993
